ngf
Homo sapiens, Harmonizome dataset Phosphosite Textmining Biological Term Annotations

nerve growth factor (beta polypeptide). This gene is a member of the NGF-beta family and encodes a secreted protein which homodimerizes and is incorporated into a larger complex. This protein has nerve growth stimulating activity and the complex is involved in the regulation of growth and the differentiation of sympathetic and certain sensory neurons. Mutations in this gene have been associated with hereditary sensory and autonomic neuropathy, type 5 (HSAN5), and dysregulation of this gene's expression is associated with allergic rhinitis. [provided by RefSeq, Jul 2008] (NCBI Entrez Gene Database, 4803)

Set type: biological term
Association: protein-biological term associations by occurrence of biological term in abstracts of publications describing phosphosite on protein
Measurement: association by text-mining

Genes (52):
- HES1 (hes family bHLH transcription factor 1)
- IKBKB (inhibitor of nuclear factor kappa B kinase subunit beta)
- MAPK14 (mitogen-activated protein kinase 14)
- RB1 (RB transcriptional corepressor 1)
- CREB1 (cAMP responsive element binding protein 1)
- CDH13 (cadherin 13)
- PLCD1 (phospholipase C delta 1)
- SGK1 (serum/glucocorticoid regulated kinase 1)
- GPM6A (glycoprotein M6A)
- HPSE (heparanase)
- MAP3K11 (mitogen-activated protein kinase kinase kinase 11)
- SRC (SRC proto-oncogene, non-receptor tyrosine kinase)
- CRK (CRK proto-oncogene, adaptor protein)
- MAPK3 (mitogen-activated protein kinase 3)
- TH (tyrosine hydroxylase)
- MAPT (microtubule associated protein tau)
- NR4A1 (nuclear receptor subfamily 4 group A member 1)
- PA2G4 (proliferation-associated 2G4)
- BCL2L11 (BCL2 like 11)
- CHUK (component of inhibitor of nuclear factor kappa B kinase complex)
- PXN (paxillin)
- STMN1 (stathmin 1)
- NFASC (neurofascin)
- NGFR (nerve growth factor receptor)
- AKT1 (AKT serine/threonine kinase 1)
- TRPV1 (transient receptor potential cation channel subfamily V member 1)
- SH2B1 (SH2B adaptor protein 1)
- FRS2 (fibroblast growth factor receptor substrate 2)
- MAPK1 (mitogen-activated protein kinase 1)
- FOS (Fos proto-oncogene, AP-1 transcription factor subunit)
- NFKBIA (NFKB inhibitor alpha)
- NTRK1 (neurotrophic receptor tyrosine kinase 1)
- GRIN2B (glutamate ionotropic receptor NMDA type subunit 2B)
- FOXO1 (forkhead box O1)
- RHOA (ras homolog family member A)
- BRAF (B-Raf proto-oncogene, serine/threonine kinase)
- JUN (Jun proto-oncogene, AP-1 transcription factor subunit)
- ATF1 (activating transcription factor 1)
- IRAK1 (interleukin 1 receptor associated kinase 1)
- FSCN1 (fascin actin-bundling protein 1)
- STAT3 (signal transducer and activator of transcription 3)
- MAP2K1 (mitogen-activated protein kinase kinase 1)
- APP (amyloid beta precursor protein)
- GAP43 (growth associated protein 43)
- PRKCI (protein kinase C iota)
- SYT4 (synaptotagmin 4)
- RAPGEF1 (Rap guanine nucleotide exchange factor 1)
- RPS3 (ribosomal protein S3)
- BCL2 (BCL2 apoptosis regulator)
- BEX1 (brain expressed X-linked 1)
- E2F4 (E2F transcription factor 4)
- MAPK8 (mitogen-activated protein kinase 8)
